Compound: PD169617
Species: Homo sapiens
Database: Probes & Drugs

Targets (5):
- CTSB (cathepsin B): cellular pActivity 5.52
- CTSC (cathepsin C): covalent; biochemical pActivity 7.39; cellular pActivity 7.39
- CTSL (cathepsin L): cellular pActivity 5.52
- CYP1A2 (cytochrome P450 family 1 subfamily A member 2): biochemical pActivity 5.06
- CYP2C19 (cytochrome P450 family 2 subfamily C member 19): biochemical pActivity 5.0
